[hydroxymethylglutaryl-CoA reductase (NADPH)] kinase activity
Xenopus laevis, Gene Ontology annotations

Catalysis of the reaction: [3-hydroxy-3-methylglutaryl-CoA reductase (NADPH)] + ATP = [3-hydroxy-3-methylglutaryl-CoA reductase (NADPH)] phosphate + ADP.

Identifier: GO:0047322
Parent terms: is a protein serine/threonine kinase activity
Aspect: molecular function
Evidence codes: IEA electronic annotation

Genes annotated directly (3):
- prkaa2.S (protein kinase, AMP-activated, alpha 2 catalytic subunit S homeolog): enables, IEA
- prkaa1.L (protein kinase, AMP-activated, alpha 1 catalytic subunit L homeolog): enables, IEA
- prkaa2.L (protein kinase, AMP-activated, alpha 2 catalytic subunit L homeolog): enables, IEA
